Organism: Mus musculus
Source: miEAA, GO Annotations indirect mature

microRNAs (10):
- mmu-miR-223-3p
- mmu-miR-2861
- mmu-miR-3091-3p
- mmu-miR-3104-3p
- mmu-miR-344f-5p
- mmu-miR-3473c
- mmu-miR-452-3p
- mmu-miR-691
- mmu-miR-743a-3p
- mmu-miR-743b-3p

microRNA set: biotin-[propionyl-CoA-carboxylase (ATP-hydrolyzing)] ligase activity (GO:0004080)
